Organism: Homo sapiens
Source: Enrichr library Rummagene transcription factors
Set type: gene sets mined from supplementary tables of open-access papers
Resource: https://rummagene.com/

Genes (26):
- ALK (ALK receptor tyrosine kinase)
- APC (APC regulator of Wnt signaling pathway)
- BLM (BLM RecQ like helicase)
- BRCA1 (BRCA1 DNA repair associated)
- BRCA2 (BRCA2 DNA repair associated)
- CDH1 (cadherin 1)
- CDKN2A (cyclin dependent kinase inhibitor 2A)
- CDKN2B (cyclin dependent kinase inhibitor 2B)
- GRM4 (glutamate metabotropic receptor 4)
- KRAS (KRas proto-oncogene, GTPase)
- MSH2 (mutS homolog 2)
- MSH6 (mutS homolog 6)
- NF1 (neurofibromin 1)
- NF2 (NF2, moesin-ezrin-radixin like (MERLIN) tumor suppressor)
- NFIB (nuclear factor I B)
- NRAS (NRAS proto-oncogene, GTPase)
- PALB2 (partner and localizer of BRCA2)
- PMS2 (PMS1 homolog 2, mismatch repair system component)
- PTCH1 (patched 1)
- RB1 (RB transcriptional corepressor 1)
- RET (ret proto-oncogene)
- RUNX1 (RUNX family transcription factor 1)
- SDHA (succinate dehydrogenase complex flavoprotein subunit A)
- SDHB (succinate dehydrogenase complex iron sulfur subunit B)
- VHL (von Hippel-Lindau tumor suppressor)
- WRN (WRN RecQ like helicase)

Gene list: PMC6642146-42003 2019 487 MOESM8 ESM.xlsx-Germline Gene List-TP53 TP53
Study: PMC6642146
